Organism: Rattus norvegicus
Source: miEAA, GO Annotations indirect mature

microRNAs (1):
rno-miR-124-3p

microRNA set: regulation of respiratory burst (GO:0060263)
